L-serine metabolic process (GO:0006563)
Caenorhabditis elegans, WormEnrichr library GO Biological Process GeneRIF Predicted zscore

Set type: genes predicted for the term from their co-expression with genes already linked to it

Genes (200):
aka-1, ama-1, ani-1, apc-17, apr-1, arid-1, athp-1, athp-2, atl-1, atm-1, attf-3, B0511.12, bltp-2, bris-1, C09D4.4, C32D5.10, C50F2.2, cbp-1, ced-5, ced-7, cip-2A, clk-2, cmtr-1, cnk-1, crml-1,
csk-1, cyld-1, D1044.6, daf-2, dagl-2, dcaf-1, dcap-2, depd-5, dgk-4, dhc-1, dhhc-8, dip-2, dna-2, dock-11, dog-1, eel-1, efa-6, egl-27, F23H11.2, F26F2.7, F26G1.1, F41H10.3, F45F2.10, F54B3.1, F56C9.10,
fnip-2, fzr-1, gap-3, gcn-2, gei-8, gex-3, gldi-3, glp-1, gls-1, gsox-1, hecd-1, him-1, hmp-2, hpo-11, hrpu-1, hum-2, ikke-1, ing-3, inpp-4B, ints-1, ints-2, kin-18, kin-4, lat-1, let-363,
let-526, let-711, let-765, lex-1, lin-13, lin-36, lpd-3, lst-6, M01B12.4, M03C11.3, M04F3.5, M106.2, maco-1, magu-1, mask-1, mel-28, met-2, mig-38, mip-2, mrck-1, mtm-10, mtm-3, mut-7, nhl-2, nmy-2,
npp-10, npp-12, npp-14, npp-21, npp-3, npp-6, npp-7, npp-9, nte-1, pad-1, par-3, pdzd-8, phka-1, phkb-1, picd-1, pifk-1A, pis-1, plx-1, pole-1, polq-1, ppm-1.D, pqn-20, pqn-41, pqn-59, pqn-87,
prp-8, psme-4, ptc-1, R05D3.12, R119.1, rabx-5, rbc-2, rev-3, rga-4, rict-1, rig-4, rin-1, rmh-1, rrf-3, rsa-2, rtel-1, sas-1, sax-2, sax-7, scc-2, scc-3, scpr-1, sel-2, sel-5, set-16,
sin-3, sinh-1, smc-4, smc-6, snf-6, snrp-200, sqv-5, srgp-1, ssl-1, sumv-1, sur-2, T11G6.5, T24B8.7, T28B11.1, taf-6.2, tbc-9, ten-1, tftc-1, tmem-131, tol-1, tra-2, trcs-2, trpp-9, trr-1, tsct-2,
ttc-17, ubr-1, ubr-4, ubr-5, unc-16, unc-26, unc-34, unc-40, unc-71, vab-1, viln-1, vps-11, vps-15, vps-50, vps-8, wnk-1, Y48G1C.8, Y50D7A.8, Y75B8A.13, Y79H2A.3, zfp-1, ZK524.4, ZK688.5, znf-236, zyg-9
